# GO0003729 mrna binding

Organism: Rattus norvegicus
Source: miEAA, miRWalk GO mature

microRNAs (1):
rno-miR-132-3p
